GOBP_REGULATION_OF_MEMBRANE_DEPOLARIZATION_DURING_CARDIAC_MUSCLE_CELL_ACTION_POTENTIAL
Homo sapiens, MSigDB 2026.2.Hs, GO biological process

regulation of membrane depolarization during cardiac muscle cell action potential

Exact source: GO:1900825

Members (5):
ANK3, CAV3, MIR208A, RANGRF, SLMAP
